# regulation of proteolysis (GO:0030162)

Organism: Danio rerio
Source: FishEnrichr library GO Biological Process GeneRIF Predicted zscore
Set type: genes predicted for the term from their co-expression with genes already linked to it

Genes (66):
- actc2 (actin, alpha, cardiac muscle 2)
- actn2b (actinin, alpha 2b)
- ahr2 (aryl hydrocarbon receptor 2)
- ar (androgen receptor)
- bmp10 (bone morphogenetic protein 10)
- cap2 (cyclase associated actin cytoskeleton regulatory protein 2)
- cav1 (caveolin 1)
- cavin1b (caveolae associated protein 1b)
- dlst (dihydrolipoamide S-succinyltransferase)
- dtnba (dystrobrevin, beta a)
- dusp6 (dual specificity phosphatase 6)
- erbb2 (erb-b2 receptor tyrosine kinase 2)
- foxo4 (forkhead box O4)
- fxyd3 (FXYD domain containing ion transport regulator 3)
- gapdh (glyceraldehyde-3-phosphate dehydrogenase)
- gas6 (growth arrest specific 6)
- gna12a (G protein subunit alpha 12a)
- hspb11 (heat shock protein, alpha-crystallin-related, b11)
- hspb7 (heat shock protein family B (small) member 7)
- il6st (interleukin 6 cytokine family signal transduce)
- jam3b (junctional adhesion molecule 3b)
- kcnh6a (potassium voltage-gated channel subfamily H member 6a)
- ldb3a (LIM domain binding 3a)
- lrrc39 (leucine rich repeat containing 39)
- ltbp3 (latent transforming growth factor beta binding protein 3)
- macf1a (microtubule actin crosslinking factor 1a)
- mcamb (melanoma cell adhesion molecule b)
- mef2ca (myocyte enhancer factor 2ca)
- mical2a (microtubule associated monooxygenase, calponin and LIM domain containing 2a)
- msrb3 (methionine sulfoxide reductase B3)
- mustn1b (musculoskeletal, embryonic nuclear protein 1b)
- myh10 (myosin, heavy chain 10, non-muscle)
- myo18aa (myosin XVIIIAa)
- myo18ab (myosin XVIIIA b)
- myo1cb (myosin Ic, paralog b)
- myo1ea (myosin IEa)
- ndrg4 (NDRG family member 4)
- nkx2-5 (NK2 homeobox 5)
- nme2b.2 (NME/NM23 nucleoside diphosphate kinase 2b, tandem duplicate 2)
- nppa (natriuretic peptide A)
- nppb (natriuretic peptide B)
- ntn5 (netrin 5)
- optn (optineurin)
- pdgfrb (platelet-derived growth factor receptor, beta polypeptide)
- pgk1 (phosphoglycerate kinase 1)
- pkd2 (polycystic kidney disease 2)
- popdc1 (popeye domain cAMP effector 1)
- popdc2 (popeye domain cAMP effector 2)
- ppp2r3a (protein phosphatase 2, regulatory subunit B'', alpha)
- pvalb7 (parvalbumin 7)
- rnf207b (ring finger protein 207b)
- rock2a (rho-associated, coiled-coil containing protein kinase 2a)
- slc4a3 (solute carrier family 4 member 3)
- smad1 (SMAD family member 1)
- smyd1a (SET and MYND domain containing 1a)
- stac3 (SH3 and cysteine rich domain 3)
- tbx5a (T-box transcription factor 5a)
- tgfb1a (transforming growth factor, beta 1a)
- tgfb3 (transforming growth factor, beta 3)
- tnnt2a (troponin T type 2a (cardiac))
- tpm4a (tropomyosin 4a)
- uqcrb (ubiquinol-cytochrome c reductase binding protein)
- vdac2 (voltage-dependent anion channel 2)
- wnk1b (WNK lysine deficient protein kinase 1b)
- zbtb4 (zinc finger and BTB domain containing 4)
- zeb1b (zinc finger E-box binding homeobox 1b)
